# purine-containing compound biosynthetic process

Organism: Homo sapiens
Source: Gene Ontology annotations
Aspect: biological process
Evidence codes: IDA direct assay

The chemical reactions and pathways resulting in the formation of a purine-containing compound, i.e. any compound that contains purine or a formal derivative thereof.

Genes annotated directly (1):
- MT-RNR1 (mitochondrially encoded 12S RNA): involved in, IDA PMID:25738459

Further genes annotated to more specific terms (231):
NAPRT ACAT1 NDUFA3 ATP5F1D AK1 FASN ATP5MGL NDUFB2 NPPB NPPA ATIC PPCS NME9 NPPC PANK4 NDUFA2 ELOVL3 EDNRB DLST ATP6V0C ASPDH MT-ND4L ATP5MG PRPSAP1 ADCY2
NDUFB3 PANK2 ADCY3 NDUFB11 IDH2 SDHB ACSL5 OGDH NME3 NMRK2 ADSL SDHA PDHA2 ACSL6 HTD2 NMNAT3 ATP5MK NDUFA11 ALDOA ADCYAP1R1 NADK GCDH HACD2 GUCY1B2 ELOVL5
PRPS1 NDUFB4 HPRT1 NDUFB10 COX11 ATP5MC3 AMPD1 PDHX NDUFA5 PGM2 HSD17B12 NMNAT2 IMPDH2 MT-ATP6 TGFB1 SLC25A13 GUCY1B1 ATP5PB MT-ND2 MT-ATP8 KMO AK4 DCK CARTPT NDUFS4
ELOVL1 MLYCD NAMPT ACSS2 AK2 ADSS2 NME4 ATP5PO NDUFC2 ACSL4 COASY NME5 NDUFS5 GUCY2F NDUFV1 ACSBG1 VPS9D1 NDUFB9 QPRT ACSS1 GART AMPD2 PDHA1 ADCY1 GUK1
MT-ND5 NDUFV3 NPR2 NDUFS6 NDUFC1 PRTFDC1 MMUT PDHB AK3 ACOT7 DLD ELOVL2 ELOVL7 NDUFS8 GUCY2D PPT1 MT-ND1 DIP2A ACSL1 GUCY2C PNP NDUFS7 ACLY GMPS NDUFAB1
ATP5PF MAPDA SHMT1 APRT TK2 NME6 DCAKD ADA2 NDUFV2 TECR NDUFS2 PFAS PAPSS2 SLC27A2 NME7 MT-ND6 IDO2 NDUFB1 ADA PRPS1L1 ATP5MF AK5 ACACA NDUFS1 ADCY10
ATP5F1B ADCY7 NDUFB7 KYNU ADSS1 DLAT HACD1 AMPD3 ATP5MC2 ELOVL6 ACSF3 AK4P3 IMPDH1 ATP5F1E PAPSS1 MT-ND4 ADCY8 MIMS2 NDUFA12 ADCY9 STOML2 ACSL3 NMNAT1 NDUFA13 DGUOK
NDUFS3 SLC4A7 NDUFA1 ACACB SLC22A13 PRPS2 NDUFA6 NDUFA9 ATP5F1EP2 QNG1 AFMID NUDT2 NADSYN1 NMRK1 LDHC CBR4 GUCY1A2 IDO1 PRPSAP2 ACSBG2 MTHFD1 ATP5F1A NDUFA7 PANK1 ATP5F1C
HAAO ADK ATP5PD PAICS PPAT ADCY6 ATP5MC1 ATP5ME ATP5MJ PPCDC SDHD NDUFA8 NDUFA10 NME2 NTSR1 PANK3 PCCA NPR1 ELOVL4 ADCY5 PPT2 NDUFB6 ADCY4 GUCY1A1 SDHC
NDUFB8 NDUFB5 NME1 PRKAG2 MCEE MT-ND3

Identifier: GO:0072522
Synonyms: purine and derivative biosynthetic process; purine-containing compound anabolism; purine-containing compound biosynthesis; purine-containing compound formation; purine-containing compound synthesis
Parent terms: is a biosynthetic process; is a purine-containing compound metabolic process
Child terms with annotated genes: purine nucleotide biosynthetic process (171); purine nucleobase biosynthetic process (10); coenzyme A biosynthetic process (10); purine nucleoside bisphosphate biosynthetic process (2); urate biosynthetic process (2); purine nucleoside biosynthetic process (7); purine-containing compound salvage (23); acyl-CoA biosynthetic process (46)
